# thymus gland disease

Organism: Drosophila melanogaster
Source: Alliance of Genome Resources disease annotations
Evidence codes: IEA electronic annotation

disease of thymus gland

Associated genes (1):
- jumu (jumeau): implicated via orthology, IEA based on Foxn1 (Rno)

Further genes annotated to more specific terms (5):
Eglp1, Drip, Eglp4, Eglp2, bib

Identifier: DOID:533
Synonyms: disease of thymus gland; thymus gland disorder
Parent terms: is a endocrine system disease; is a lymphatic system disease
Child terms with annotated genes: Thymus Neoplasms (5)
